Organism: Homo sapiens
Source: DSigDB
Evidence: PubChem bioassay activity

Targets (3):
- CYP2D6 (cytochrome P450 family 2 subfamily D member 6 (gene/pseudogene)): Potency 3.1623 uM
- CYP1A2 (cytochrome P450 family 1 subfamily A member 2)
- TSHR (thyroid stimulating hormone receptor): Potency 15.8489 uM

Compound: Domperidone Maleate
